Organism: Danio rerio
Source: Gene Ontology annotations
Aspect: molecular function
Evidence codes: IBA biological aspect of ancestor; IEA electronic annotation

Genes annotated directly (3):
- slc25a33 (solute carrier family 25 member 33): enables, IEA; IBA
- slc25a36a (solute carrier family 25 member 36a): enables, IEA; IBA
- slc25a36b (solute carrier family 25 member 36b): enables, IEA; IBA

GO term: pyrimidine nucleotide transmembrane transporter activity
Enables the transfer of a pyrimidine nucleotide, any compound consisting of a pyrimidine nucleoside esterified with (ortho)phosphate, from one side of a membrane to the other.
Identifier: GO:0015218
Parent terms: is a nucleotide transmembrane transporter activity
